# PMC7221190 F2

Organism: Homo sapiens
Source: Enrichr library PFOCR Pathways 2023
Set type: genes read from a pathway figure of a published paper
Resource: https://pfocr.wikipathways.org/

Genes (9):
- C3 (complement C3)
- CCN2 (cellular communication network factor 2)
- CP (ceruloplasmin)
- CS (citrate synthase)
- ICE1 (interactor of little elongation complex ELL subunit 1)
- IL6 (interleukin 6)
- LRP5 (LDL receptor related protein 5)
- LRP8 (LDL receptor related protein 8)
- TGFA (transforming growth factor alpha)

Study: PMC7221190
